Organism: Danio rerio
Source: Alliance of Genome Resources disease annotations
Evidence codes: IEA electronic annotation

Associated genes (1):
- tbl1x (transducin beta like 1 X-linked): implicated via orthology, IEA based on TBL1X (Hsa)

Disease: congenital nongoitrous hypothyroidism 8
A congenital hypothyroidism characterized by relatively mild central hypothyroidism that has material basis in heterozygous or hemizygous mutation in the TBL1X gene on chromosome Xp22.3-p22.2.
Identifier: DOID:0111837
Synonyms: CHNG8; TBL1X-related condition
Parent terms: is a autosomal dominant disease; is a Congenital Nongoitrous Hypothyroidism
